MITF (melanocyte inducing transcription factor) (part 2 of 5)
Homo sapiens, TFLink, small- and large-scale evidence

Targets, continued:
GALC, PYY, COL12A1, CARD9, PRSS51, PRAME, SPEF1, HDAC4, RPL37, KIAA1958, UFSP2, GCSAML, ZNF718, RBKS, TUFT1, DDIT4, KANSL1L, PPM1N, SUSD5, PIGF, NMI, PRSS16, RCN2, CRACD, G6PD,
SKA1, FCSK, NPY, HNF1A, C3orf18, GRB7, COMMD10, VAC14, AANAT, DVL2, SMC3, LHX6, ARL2, RAB8B, SLC35D4, ETHE1, FAXDC2, IGHV3-72, ZDHHC6, NR0B2, ZNF664, C1orf115, SLC5A2, NHEJ1, STMND1,
B3GALT5, SMIM20, PTMS, ITPRID1, SNX17, CNTRL, CDC40, BATF, RBM12B, RNF123, RIDA, SYT14, PFAS, TIMM17B, HERC6, SIX4, RAB36, CGREF1, DDRGK1, CDC42SE1, TAF4B, MGAT4A, GNG10, GABARAPL2, IBTK,
HEATR4, SLAMF7, EFCAB10, CTNNBL1, ARRB1, GRHL2, GPM6B, KLF16, DNMBP, ELAVL4, CLEC2B, VTN, TOP3A, DOCK4, C16orf46, INPP5E, LRRTM3, HEY2, MRPL17, UBE2E3, OR4E2, LCE1C, SEPTIN3, AGT, KANK3,
WDR3, P3H2, TXNRD3, SPAG17, SS18L2, SNX15, ST6GALNAC3, ANKRD35, MIF, NELL2, ARHGEF28, LRRC71, ATP6V0D2, RBBP7, EXOSC5, ZNF181, POLR1C, CTSH, MFRP, EFTUD2, SOCS5, TRIM58, MYO15A, DNAJC8, RBM28,
BACH1, NDUFS6, USP53, SEMA5B, UBE2D4, INSIG2, ERG28, SLC30A9, ADAD2, DPEP1, APRT, MEX3D, UNC13C, PCNP, OR4F6, SYF2, PRH1, LNX1, KMT5B, TBKBP1, INTS14, FKBP1B, DIMT1, KPNB1, NDUFC2-KCTD14,
TFAP2C, DBP, GNAS, SDC2, ARMC1, THAP1, DNAJC14, FAAP24, BRMS1, NRDE2, UBE2G2, LRRC28, SPATA31J1, PARP12, RFWD3, RAMP1, LAMP3, ARHGEF12, CCHCR1, BBS5, NT5C, ENPP7, PLEKHA5, ANKRD36B, SNRPA,
GNPTAB, USP36, NIPAL1, COL1A1, WDR17, HERPUD2, LRRC14B, PPM1K, RNASE8, SETDB1, HK1, HTATSF1, ADGRV1, RFXANK, TGFA, CROCC2, MID1, GLYR1, GYG2, CSRP1, FBL, SCIN, PPM1B, RPLP1, ADAM19,
CD9, TRIOBP, ABCA13, MYLK3, RCN3, ICAM2, CARMIL1, ESYT2, F11R, KBTBD6, C6orf58, MYL5, SMCP, ARPIN-AP3S2, HYLS1, ZNF391, INVS, DNASE1L3, ASB9, TMEM141, NLRP2, NDUFAB1, FABP4, ARAP2, RASA4,
PICALM, NME1, DNM1L, TSPAN17, GPSM2, YPEL5, TOR1B, CD5L, DHRS3, ZNF862, RPN1, RHEX, ZNF493, RUFY2, FAT3, CAMTA1, IFT54, TOP6BL, CYP27A1, CTSO, GALP, TRAF7, TMPRSS13, PRMT1, NT5M,
AXL, GOLT1B, SMARCC1, ZFAND6, CLPTM1, RNFT2, TMEM267, SERP2, SCG3, CAPRIN1, MMP8, AAMDC, HOOK1, OTUD7B, ROM1, TARS3, PLGRKT, PEX7, DNAJC21, SGCB, PRORP, NPL, HECA, RPL36A-HNRNPH2, TUBA8,
PGAP4, HOXC6, RPS15, TRRAP, GSTCD, RGL1, ALDH8A1, SUPV3L1, SUPT3H, CADM3, C8orf74, NHLH1, MORC4, GABRG3, HERPUD1, PNKP, TFB2M, RPAIN, PTPN3, SLX9, MAK, KLHL29, TLR4, DOCK3, VMA22,
COX7A1, IST1, VCAM1, TXN, MRPL58, CACNG2, SECISBP2, NRBP2, SSR1, MMP17, TEX52, ANKRA2, VARS2, FOXL2, SDC4, RNF44, INKA2, PIK3R2, SPATA31G1, GRAMD2A, RBIS, NAT16, SLC26A6, PPP1R8, CDC42EP3,
MOAP1, EHBP1, TRPM3, USP4, DDX52, STRN3, NME6, VWA7, RPL18A, BBS4, PEAK3, TNIP1, PARS2, NOL8, SEC61G, SNX4, GSK3B, GHRHR, ATP6AP1, PKHD1L1, RUMY2, DRC11, CUL4A, C22orf31, MCRIP2,
VWA2, AGPAT1, ITGA6, MNT, PAX3, GRPEL1, PRRC2B, SEPTIN9, ZNF438, GTF3A, SLC25A38, MRM3, ABI3, PRKAG2, ZNF10, VPS35, GRIN1, UBA6, RAP1B, RHOT1, GYPA, FIZ1, SLC4A4, PPP1R12A, SLC34A3,
CPSF7, PYHIN1, TFG, SBDS, PKP1, COP1, CYP51A1, GINS1, GALNT10, CLEC10A, CDC25B, IRX2-DT, PLEKHO2, PRDM7, SSH2, ENG, LRTOMT, PCM1, TDRD10, C1orf87, PPIL3, TIGD1, CHD8, PPDPF, PRELID3A,
CELF6, ARFGAP3, ZBTB42, KRT36, CAMK2N1, LDB1, RHBDF2, B4GALT1, IGLJ6, SLC27A3, TBC1D8, ATF4, KIF20A, DNAJC22, NKAIN4, CUL9, KCTD3, CCDC32, SERINC2, AGPAT3, RFC1, CD72, CCNB3, FAF2, MAGEH1,
SELENOM, SQOR, WNK1, RBM43, ARHGAP17, APOL5, COL3A1, GOLGA5, AP1M2, TINF2, SHFL, BEND7, PET117, ARFGAP2, NECAB3, RXRB, TMSB15B, BCKDK, IFRD2, CAPN15, PARG, ASB1, INAFM2, BRD8, NLRP12,
SNX12, NDRG2, TRADD, ZSCAN31, SWSAP1, PRDX3, LRRC8D, PALM2AKAP2, RAET1E, CYP26C1, SCUBE2, TRIM37, POPDC2, MYO5A, TTC21A, MAPK8, TOP2B, PLTP, FBXO6, MBTPS1, TKTL2, ETFBKMT, MRPS15, PNMA8A, ABHD17C,
KCNT1, CDKN3, C2CD4B, STRA6, IGFALS, MTMR8, ZFP42, RLF, RGS12, POLR3D, STUM, VAV2, TKT, PUDP, FXR2, EXOC5, NABP2, ZNF226, DPYSL4, TEX46, STAU2, SAP18, ZSCAN32, CHTF18, RAB7A,
AZU1, NCAPG, POU2AF1, COMMD5, EDN2, MCEE, CFAP92, GFRA1, OGN, ZNF641, DOCK2, ACSS1, SH3GLB1, TMEM250, CIT, GOLGB1, DHX34, IDE, TSN, NT5DC3, SAMD15, LONP1, DDX42, GLUD1, UGP2,
GABARAPL1, ZNF791, FYTTD1, RABAC1, EP300, SUOX, GPR21, GAS6, TP53, TKTL1, ARIH2, CDCP1, ZNF527, STC2, INKA1, PLD1, IL5, RGS10, TIMM23B, CLINT1, S100A6, SNX32, ACACA, NUDT15, RABEPK,
PALS1, S100A14, IFITM1, GARIN5A, TSR3, PPP1R26, BRINP2, RECQL4, NAALAD2, ERLEC1, ZNF202, USP51, SLBP, RPLP0, CLEC14A, INTU, TTC19, CDYL2, KNG1, UBXN4, TRIM43B, PRR13, CORO1A, MRPL51, PAH,
E2F7, PCDH1, CHRD, DCUN1D1, ZNF208, SORBS3, PARP4, ZNF281, MRPL2, ZCWPW2, FXYD5, SHISAL2B, DOCK7, PPY, ELL, ZNF354C, MAP3K14, RUFY1, TAFA2, CAVIN3, ADK, IWS1, OSR2, ZBED5, MARCHF10,
MTIF3, SRRM3, SENP6, INTS9, TNFSF14, SNAPC5, AFAP1L1, NHP2, PTCD3, CDC16, RNF128, ZHX3, ATM, SEMA4A, CRISPLD1, U2AF1L4, MON1B, AMPD1, GLB1L3, KRT10, FOXN3, MRNIP, FARSA, CNTROB, TARBP1,
BMP1, RAB3C, LINC02914, PER3, DDX25, C14orf119, NUP54, YY2, LBX2, PHF11, SPATA6, LCA5L, BSND, GPATCH2, COPS7A, LARGE1, HOXB6, DCAF15, FSD2, KLF17, CYP1B1, DPYSL5, PEX1, CWC22, SRXN1,
DUS1L, HBQ1, BAG1, GTF3C1, MGMT, DCTN4, HUS1, MUC3A, SPOCK2, CPN2, SF3B3, MCOLN2, SAPCD2, ISG15, MAPK3, ERCC8, ELP6, SCAND1, PLXNA1, HPGD, ABI1, GNB2, ZNF414, CDRT4, AP5M1,
CCDC18, ERBB3, TTLL1, KLF4, NUP50, MBP, MMEL1, TRIM63, SNAP23, PRR34, AHI1, ALDH1L1, SERGEF, TNNC2, LTBP3, ACAT2, PEX26, ASTN1, RO60, ERLIN1, THPO, RABL2B, PLPP4, GVQW3, AOC1,
WDR1, HNRNPH3, FBXO15, SIGLEC14, SPTSSB, INSRR, LMO7, PSME3, PHLDA1, ATAD2, CERS6, CREB1, FPGS, QTGAL, RAG1, RIMS2, CEBPG, ANKRD17, HOXA4, H2BC12, TOB2, UTP23, SEMA3E, NT5C3A, UBE2I,
ADNP2, TRAPPC11, PGBD4, COQ3, ERRFI1, PITPNC1, LIPT1, ARL15, ACSL1, ZNF804A, C3, HIF3A, DFFB, LIMCH1, USP12, ZC3H11B, RAD21L1, EMP3, MAMSTR, DLGAP5, SLC23A3, RAB31, ATP11C, TNFRSF1A, GORASP2,
SIPA1L2, CHID1, VIM, RPS20, SAMSN1, MYOC, IGLV3-12, CSF2RA, ABR, WDR83OS, WDR5B, FECH, BLTP2, ADSS1, ERICH6B, VAMP3, MB21D2, EMP1, SOST, ZNF841, ACAD8, H2AC4, PTPRU, PLEKHA7, TAF1B,
PIAS2, USE1, PIK3AP1, OR2AT4, PSMD2, MATN4, MFHAS1, CCNC, PEAR1, SLC35F6, CTPS2, NPM2, AP2M1, DUS2, ANXA13, ARL10, SAP130, HBEGF, SRI, MTERF3, FAM220A, UBA1, XRCC1, HLX, MARK4,
RAB38, EGR2, PDE4A, EVC, DISP3, MC1R, PAEP, AIRIM, MYL9, MCM2, GFPT1, CELSR3, ATL1, FAM178B, ZNF215, PEF1, ATP6V1H, CNOT9, SAG, EIF3L, SLC7A2, NUDT4, KIAA0825, C10orf55, TAS1R3,
OTOL1, ELN, UFD1, SLC8B1, SLC4A2, ECI1, ELAC2, KCNH6, CST5, TMEM221, KLHL12, HAUS8, ECT2L, SDHAF2, MKNK2, GPR63, PDCD4, MARCHF5, CHUK, MIS18A, TMC4, KREMEN2, ESYT3, ADGRG6, SMURF1,
RRAGC, CARINH, HASPIN, RNF227, LIMA1, DDX19B, SLC22A4, C11orf86, THTPA, ZNF232, PDE2A, BRD4, EIF3K, S100PBP, ATP5MC2, CD200, ZXDC, PRKRA, OR7A5, PSKH1, FGD5, HES2, RUNDC3A, MCTS1, GALNTL6,
FBXO8, SGO1, TENT5A, LARP6, ZBED3, IFT43, NKTR, KCNN2, FRMD3, SPRR3, HJURP, XYLT2, LRR1, IK, POM121L2, HOXD3, LONRF1, MEAF6, TNRC6B, SNX10, COG4, ESCO2, FAM114A2, ABHD12B, CLN8,
ZNF581, CAPN8, CPNE4, SENP2, H2AC7, AMN1, TMEM208, NEUROD1, TSLP, NPLOC4, STK3, IKZF4, ARL6IP6, HMOX2, CPT1A, PPP2R2D, SEPTIN1, CD82, RPP38, ENTPD7, MEA1, FAM241B, CATSPERE, YJU2B, RAG2,
MAST4, STK36, DTWD1, CYB5A, TRIM55, TSPAN4, TRABD2B, PBLD, C12orf42, SPTAN1, TAF1A, TSPAN11, MAPKAPK5, RNFT1, TMEM248, RAET1G, NDUFA6, TCF12, USP10, PROSER3, DGAT2, GOLPH3, MRC2, MLF1, EIF2AK1,
TXNL4B, LMO1, DDX5, ZNF419, CNNM2, SH2D6, IGDCC3, EOGT, KCNK9, EMC4, APPL1, NDST3, TMCO1, PXMP2, SLC6A13, TRBV3-1, MRPL1, RNF13, ZNF615, MYRF, BHMT2, CENPN, UTP6, FUT6, DYNC1LI2,
FASTK, LRAT, LAMA3, MBOAT7, SLC6A15, MDS2, ABCB6, IPMK, COL9A1, TTK, AKR1D1, ARL2-SNX15, PACSIN1, MT-ND3, NUDT12, MCUR1, ANAPC16, MYO1C, TEX26, HMGXB4, HS3ST2, PNPLA2, MGAT4C, ZNF141, POU4F3,
PEX3, ADAMTSL1, RPL4, HNRNPA3, KCNK5, C15orf40, OCA2, SYT9, PPP1R35, STK11, IRGQ, RNF111, GSTM3, SCAF8, BCL11A, EMILIN1, ESPN, FZD5, SIGLEC15, RABGAP1, SLIT3, C5orf47, LRRD1, TEN1, UBE2U,
LUC7L2, C1orf105, H2AC14, TOX4, CNBP, KRT7, TEX10, MBLAC1, OBSCN-AS1, WDR47, WDR7, OSCAR, MGP, RIOK3, FAM219A, GAMT, ZNF787, ALDH3B1, LIN28A, BCL7C, TRIM69, RNF10, NEIL1, LRP8, COX7B2,
LIPT2, ACP7, GRM7, HERC5, SAMD10, GNB4, LHX4, C1GALT1C1L, LIMK2, CAPRIN2, ADAM23, RYK, SMARCE1, MC2R, ARCN1, F2R, RSPH14, DGKD, SLC2A7, CPNE5, GABRA2, KLHL8, PCNX3, IFITM2, UBA3,
RHOBTB2, ABHD18, CCDC184, S100B, TP53INP1, CHADL, GSTO1, C1orf159, ALG8, SNF8, ATP1A1, MKRN1, PPM1G, RND2, CYP4F22, MYRIP, STAT3, SYNE4, MARK2, NHLRC3, SLC35A1, MRPL35, SNX9, ACBD5, NOG,
MPV17, TRNP1, STXBP5L, B3GLCT, TBCD, DNAJC30, PDIA4, ARSL, FRY, RABGAP1L, EIPR1, ZBTB34, NOMO1, SEMA4C, NRXN2, TMEM161B, SNRNP70, MTPAP, CYP2D7, RILPL1, PIGR, MRPL43, SLC16A14, OPN1SW, MAP6,
TGDS, ZNF462, ZSCAN16, TUBB2A, TRH, FBP1, FLT1, ERMN, MYPOP, ATP1B2, ZNF700, DSP, PRDM2, SPAST, NCLN, MTX1, GSS, USP2, TRMT9B, EFR3B, TMEM41A, PERP, PFKFB3, PXMP4, RIMBP2,
FLACC1, ASRGL1, AVPR2, ANGPTL8, UBE2R2, C1QTNF1, PYGO1, EIF4E1B, NIPAL2, MYBPH, SCP2, GPC1, ZBTB45, PLEKHA3, ZNF227, DDX21, KLRD1, ALG6, RIN3, ATP5F1A, COIL, TRAJ17, RNF220, S100A16, FAM184A,
PCYT1B, RAB8A, FXYD2, MED19, GFUS, ZC3H15, CATSPERD, PTAR1, CCDC154, TRPM1, TICRR, MYEF2, APOL6, ACAA2, RAD54L, FAM168A, TRIM54, TMEM132D, NAGLU, GFOD2, MYO10, ASDURF, NCBP2AS2, NR3C1, APOL2,
BICD2, FAT2, RCN1, ENTPD6, RASEF, RBM14, ZBTB8A, CCDC61, TCEANC2, TTC4, FAM53A, NRIP1, PCNX2, RP1, CPLX2, CLIC5, FLYWCH1, PPM1F, NTNG2, PDLIM1, KMT5A, BMS1, RESF1, GCN1, IL18RAP,
RFPL1, CCDC127, OOEP, PCID2, CBR4, YOD1, TPX2, RNF41, ZIC4, CC2D1A, COL6A6, SNX21, OMG, CRABP2, ACSBG1, PREX2, ZNF878, NPR2, PKN1, CA5B, MAP3K7CL, SLC15A1, TAF6L, FBXL2, TMEM8B,
SETD2, JUN, TMSB4X, RABGGTA, BET1, DOK6, NUP155, ALDH4A1, CXCL8, ULK1, WDHD1, SEC61A1, IFI44, POLR3E, RAB24, HSPA2, MPI, BAIAP3, TMEM14C, MISO1, UBTD2, SDCBP, L3MBTL3, UBL3, TRIM32,
SLX4IP, CPA1, TIMM13, GZMH, INPP1, ARAP3, CASP10, PDK2, PRDX5, MST1R, WNK3, PCTP, TMEM254, PHRF1, SMAD6, NDUFA9, FNTB, FEM1A, MRPL57, CLMN, ORC3, ANKRD36, PRAG1, SORBS2, SLC25A6,
IMP4, LSM7, DOCK10, EIF4EBP1, ZNF532, UQCR11, TATDN2, IDNK, IGFL4, IFT25, GTPBP8, MTFR2, PHKG2, FUZ, ZMYND15, PRKCA, OFD1, ESS2, TTLL9, CPLX1, RNF212, DERL2, GTF2E2, CLCA4, ADAP2,
KMT5C, SUN3, PANO1, ZNF713, ZNF697, CENPK, DMTF1, TLL1, RYR3, LAYN, TFCP2, TRIM27, USP37, C2orf76, SPHK1, FGL1, STT3A, P2RY11, SFI1, RNF138, ATXN10, OR2V2, BIN1, UCHL5, MACF1,
ISOC2, ITGB2, TLN2, GPX7, UTP18, TRAPPC12, MZT2A, EPPK1, COPRS, PLLP, CHLSN, ELOVL7, BLM, GTF2H4, PGM2, BRIP1, TIMM50, NFIX, RNF34, MDN1, PYGM, FGF2, SLC25A33, STK16, DCLK1,
GGNBP2, PIGC, TXLNA, CCNB1, PRDM8, RPL23A, CNNM3, PJVK, CACNA1D, PPIP5K2, LAPTM4B, TMA7, KHNYN, CEP44, ATF7IP2, TTLL11, TUBA4A, GRIA2, ZER1, CHD1L, KRTAP2-4, FAM9C, ADAMTS8, TSHZ1, PRSS54,
PRR5L, RAI1, ENTPD5, ZNF222, CABP1, AKAP12, JARID2, NAALADL1, DOCK5, LRP10, QPCTL, RPAP3, PPID, SWAP70, NLRP1, KCNS3, SLC30A2, DHRS13, SP5, TOM1L1, OSGIN2, ZNF66, OLFML2B, DPP7, TMEM245,
EIF3J, DCAF5, SUSD3, TUBB4B, CDK2AP2, TEX9, MRPS18B, SCAF11, GDF15, SNX24, IKBKB, IL23A, FNDC4, AFG1L, ERCC5, AXDND1, AQP5, CFAP96, CHP1, SPATA31E1, REEP2, TRMT10B, HSPA4, RAF1, PPP2R2B,
COX15, WNT4, TMEM39B, TEDC1, PIGP, RPL7L1, MRPS24, HOXB7, S1PR4, OR4D11, SPI1, CREB3L3, BTBD2, ZNF366, ZNF343, ZNF805, ALKBH2, EPCAM, DCLRE1C, CHAC1, GUCY2D, HS3ST5, DXO, BICDL2, PAM,
NXF1, PIEZO1, PXN, DHTKD1, PELI2, PGM1, TTC23L, PIP4P1, DSCAM, ADRA2A, ARK2N, GNPDA2, TRIAP1, FAM217B, TMC3, STARD4, PITPNB, EBF1, ACAP1, INTS8, PLEKHH1, HNRNPA0, C6orf163, SYT11, COA5,
RANGAP1, EVA1C, BRD2, RSRP1, PIGZ, SYT4, EPM2A, BHLHE40, GPALPP1, ELFN1, ZDHHC2, LARP1B, ATP5PD, LDLRAP1, EPB42, HDHD2, THBS3, COX19, POC5, PRXL2C, ZNF507, NXT2, ADSS2, MAPRE2, SURF6,
SPATA24, PRADC1, MLEC, ALG1L2, KERA, MDM4, ZBTB5, EIF3H, TRERF1, SLC60A1, ESRP2, UPF3A, KRT15, CFAP100, ENO1, PRR7, ADORA1, DSEL, CHI3L2, NOX4, FIRRM, PRR29, NUMB, AAK1, DENND2B,
ESYT1, MARCHF8, CCNF, FLOT1, NOL6, LHX3, SAGE1, EXOC7, MAP2K2, PHGDH, FAM86B1, KLHDC1, HDAC5, ZNF546, EHD4, RAP1GAP, USP38, CHRNB4, ELANE, DNAJC17, NANOS3, MTTP, SLC25A39, MAD2L2, PALMD,
UPK3BL1, DAPK3, ODAD4, AHCYL1, CKMT2, HDAC8, ZNF541, ANKRD7, ARFGAP1, KIN, MRPL49, CTRB1, ASB6, ERFE, RNASEK, TLNRD1, ATP8B2, SMIM26, KLHL41, WDR70, CCDC137, ZNF341, HECW2, SCUBE1, ZDHHC23,
CATSPERB, MCF2, ANKRD54, PLEKHM1, ZBTB17, PLEKHH2, LRMDA, LGALS8, SEZ6L2, GTF2A1, LY86, MEX3C, HEATR1, FAM120A2P, MANBAL, EMC3, TPST1, PLPP3, GALNT4, CCDC122, NSUN4, PLA1A, GPT2, CDKL5, PRKCQ,
H1-2, MAEA, UBE2Z, ADGRE2, SNRPD1, ARMC3, TMEM139, SPAG5, PLCL1, SWT1, PPAN, GPC3, VASP, RBM4, ZNF571, ZBTB37, DUSP22, SMIM36, OLIG1, DNAI4, CCT5, ZNF850, CERT1, PHYHD1, LBR,
EFNB3, ERGIC1, ERMP1, OR2T6, KIAA1671, ANGPTL1, AKR1E2, VPS37C, WARS2, INTS7, UBN2, NPAS3, ZNF45, ELAVL3, SMG5, WDR13, RPL21, RPA2, YDJC, TMPRSS4, WDSUB1, SDHC, PPP1R18, EZH1, RUNX1T1,
CAMKK2, SF3B4, MAOA, C17orf113, COPS7B, ACADSB, HSF2BP, USF1, GLS, ZNF280A, TMEM114, ADIRF, MPDZ, NOP2, SLC44A3, WDR27, ITLN2, SIGLEC1, AIFM1, LINS1, EXOSC6, BCL2L1, DBNL, RCE1, ATP2B4,
PSMA4, PTPRN2, ERCC2, RBPJL, BLOC1S3, DAPL1, CITED2, CISD3, BBX, RRM2B, ANKRD40, OGDH, RAB11A, TBC1D4, SVOPL, VWF, RNF170, UBA5, PPIL4, EFNB1, SPARC, AP1B1, ZNF304, HRK, N4BP2L2,
NR4A3, EFCAB11, CLIP3, XRCC5, EML5, SHBG, COMMD8, DMPK, KCNV1, DALRD3, ASAP1, BRCA1, POLR3C, HIF1A, SCN4B, MEGF10, NECTIN1, SYPL2, FASN, SPOP, OR1L8, IPCEF1, NUP42, XKR9, ARHGAP23,
TAS2R1, COX18, IER5, CIMAP1D, SPRED1, DUSP14, COL25A1, OSTC, HMCN2, HOXD9, MFAP1, LSM14B, CDH16, URGCP, ARMC7, PRMT7, DDAH2, FBXL7, PNPLA3, ASCL4, TTC23, ZNF217, ETV4, CCDC188, CPAMD8,
NR2C2, GTPBP3, PET100, RAB17, PCIF1, MORN5, CD101, CYBA, ZNF526, SCUBE3, CCAR2, CCL21, PDCL3, MIOX, KCNH3, CD300LD, NUP58, TIAL1, TIE1, THOC1, SNX30, TMEM134, OPN5, MTMR14, GLTP,
EPN2, INPP4A, KDM5C, NFATC2, TMEM215, PI16, PTRHD1, SHARPIN, RAB39A, TRMU, EXPH5, C9orf40, FASTKD3, PRRT4, SGCD, CTSK, ELMOD2, GABRG2, CNTNAP3, TTLL13, CYSRT1, TBP, TRMT10A, G0S2, ALDH5A1,
ZNF440, FJX1, CEP72, ABRAXAS1, ANKUB1, PRPSAP2, GPR68, CPZ, DENND2D, DLEU7, ABCA9, GALT, ASNS, RTN1, AHNAK2, NARS1, SHLD2, GLRA3, SOFU1, RCBTB1, PTPRN, SRP9, FRRS1, DRC8, TLE6,
CIAPIN1, AADAT, SUSD2, MED18, PPA2, SUN1, NOX5, ZCCHC24, CYB5D2, HSPA4L, LAMB1, ATP5MJ, GJB2, GNB5, CDC45, MMP16, KLF9, FA2H, RPS9, FBXO16, PLIN2, WIPI1, SLC39A4, RNF7, LSM10,
FBXL14, PLK5, PRDM1, JSRP1, MGAT5B, OPN3, POU6F1, RAB40B, UMAD1, TNFSF12, XRRA1, KDM2A, FXYD4, FCMR, TAP2, ARL6IP1, PATL2, RPL7, SEPTIN2, CCDC175, RRAD, DAW1, SCN1B, WDR35, RNASE4,
SLIT2, CFAP46, DCTD, DYNC2H1, IGHV1-3, CREB3L2, ASAP2, CGN, EPC2, MAFA, ARID3C, COLEC12, NT5DC4, STAT5A, PCNA, PLK3, CLIC4, NFATC3, TP53I11, KCP, KCTD14, SLC2A10, TEKT4, FBXO45, TSPAN18,
TRAM2, LEFTY1, EHD3, AFM, BCR, ARSK, POLR3B, HNRNPF, SH3BP1, TMPPE, RINL, DUSP28, ATAD3B, SLC46A3, ZNF277, KCTD12, MIDN, EXOSC7, MPHOSPH9, CSPG5, PPIF, IDH3A, NLGN4X, HYAL1, ZNF136,
COQ9, SPTSSA, VPS26C, SPCS2, ADGRD2, MTERF2, HMMR, MINPP1, ZNF235, RPUSD3, SMS, ABCC8, PCBP1, MAP3K6, SULT2A1, POLR3F, BEND6, ITGAL, MRPL39, TRAJ32, ARHGAP11B, EIF4G2, WSCD2, PRDM10, TSC22D4,
HIBADH, ZNF90, MEF2B, SPTLC3, ATP13A4, SRC, PVR, H2AC12, CLK2, NEDD4L, PMS1, ARHGAP33, NDUFB1, BMPER, PPP1CA, OSBP, MYORG, ANKDD1B, GOLT1A, BMP7, UPP2, ACSL3, DNER, PTPN11, DCD,
VSTM2A, TRIML1, DLGAP4, POU3F1, STYXL1, ZFP91, ZNF490, KATNBL1, GALNT12, THAP11, FPR1, SLC30A4, MT-ATP8, LPAR4, NFKB2, ACP1, LRRC37A3, SYN1, CHL1, OCIAD1, MRPL54, MDH2, TMEM243, TECTA, LNP1,
PSORS1C1, KYAT3, GABPB1, FAM9B, PLEKHM2, MZT2B, OXR1, MRGPRF, C19orf81, ZNF239, CFAP54, HPDL, ARHGEF6, UBE2A, OLFML1, CTAGE1, ZMYND11, CCT6A, RP2, AGO3, IQGAP1, GREB1L, DHDH, IGSF9B, TAS1R2,
CATSPERG, PPFIBP1, GPSM3, SSH3, GPR88, S1PR2, ATP23, CEP63, UTP14A, COL4A3, TNNI2, EFNA3, MVB12A, KIAA1614, CRYAB, KLF5, VCPKMT, PPP3R1, H2BC11, RHOF, GLRA1, ANGEL1, MRPL13, CLLU1-AS1, SESTD1,
PUS1, NRAS, CAPS2, INSC, ERVV-2, C9orf72, TMOD1, FURIN, PRAC2, CASD1, GJA3, TBC1D30, TRIM41, MED24, FASTKD4, SLC39A9, MEIKIN, ANKIB1, DCAF11, SEPTIN4, DCN, THUMPD3, MYL12A, BTBD10, VAX2,
RNGTT, FBXL6, LSM11, CARTPT, YWHAH, NAAA, PRPF38A, GIMAP5, BNIP1, SPIN4, RHOC, ADAMTSL4, TRMT2A, RELN, ST8SIA6, PLS1, PRKG2, PLEKHG4B, ZNF229, METTL25B, KAT5, SLC16A8, DOHH, INPP5D, AGTPBP1,
INSM2, EHD1, SPTBN2, B3GALT2, PDGFC, EML2, CTIF, SCG5, ARL3, RIMOC1, TMEM105, TPD52, CASP2, ZNF837, ZFAND2A, SAMD5, POU5F1, NSL1, CPEB3, CFAP184, NDE1, ZNF587B, FOXF1, LAPTM4A, PECAM1,
TMEM120A, DKK1, GALK1, NPTX1, METTL4, BAZ2B, TRIM26, GFRA3, DCAF16, RAB33B, MUC1, CHMP3, SEMA3A, LRATD1, VPS26A, MEIG1, WDR6, ITPKA, MGAM, FANCM, TMEM121, SACK1E, ZBTB43, MT1X, RGS4,
BTD, PLA2G7, SIRT7, LENEP, AIMP1, PIGX, ZNF799, TTF2, PTGFRN, PLCL2, KCNJ11, MON1A, GPS1, KDM4B, AXIN2, CEP192, PNCK, AGK, SELENON, PHF5A, ARMH1, MIMS2, RPL35, ATXN7L1, BNC2,
CIMIP2C, PCNT, CDKN2C, SHC3, USP43, NTS, ABHD14A-ACY1, PHLPP2, ZCCHC7, TIFA, TMCC1, SF3A2, AS3MT, DCPH1, CHIA, LGR5, RGS22, ADCY7, SLC12A2, RIMKLA, OBI1, AGPAT5, MAN2A1, FRAS1, NRG2,
SDK1, CCNH, LGALS2, PRMT2IP, DTD1, ACIN1, MGAT1, TRAJ6, HECW1, BNIP3L, ACSL5, BPIFB4, ITIH3, UBE3C, RPS8, DNAL1, ALDH3A1, TMEM132A, RARG, DDX31, CALY, SIAH3, TRAJ49, BDKRB2, WHR1,
CLCN3, GSTM2, APCDD1L, ZNF177, DIAPH1, LY6G5C, KIF12, BUD13, SRPK2, EPOP, PDE3B, TMX1, ELOVL3, SP4, SGK3, TMEM143, HYCC2, AKNA, PTGR3, KCNG3, SH2D4A, MLN, SLU7, KDM5A, APBB2,
TWIST2, CD47, LIPC, VASH2, DCLRE1B, FBXO3, NUP210L, ARF3, ICA1, GXYLT1, AHR, SLC22A17, RPP25, TENT5B, DEPDC1B, ASH1L, NT5E, UXS1, RNF150, MATR3, UBTD1, ZNF585A, CPTP, NPVF, HDDC2,
HADH, PLSCR4, ZNF446, NEMP1, GSG1L, POLB, HDGFL2, PTPRF, RHNO1, RGS17, BTG2, ANKRD50, SLC28A1, DHX9, ACOT8, COA6, CDC14B, TLCD3B, STK32A, CADM1, CAMSAP1, TAMM41, SERINC1, RPL36A, FBXL19,
JAG2, KDM8, SLC39A1, PPM1L, RIOK2, TAS2R14, PPEF2, PLSCR1, JAM3, ROGDI, NTF3, RICTOR, DPF2, VPS41, ZNF717, GOLGA3, IL7R, DNAAF11, QDPR, AGBL2, ADCY9, MPP7, CCPG1, ISY1, IFNL3,
BMP6, IMPACT, ITGB7, SPRYD4, FAM50B, SUPT7L, FTSJ1, SCGN, ANKRD18A, BST2, NUPR1, CHCHD6, DLK2, ALG2, VPS37B, TMEM108, ADNP, NPFFR1, TPM2, BTBD6, ISCU, VPS8, ALDH1A1, KLHDC9, KIAA0319,
FAM218A, EIF5A, NME4, PPAT, ITPRID2, ERN1, ATP6V1E1, DBNDD1, CEP97, SERPINE1, ZNF2, RNF40, NALCN, CALCOCO1, MAN1B1, LNPK, CISH, RHBDD2, TRIP12, AP2B1, ZNF780A, UBE2B, WNT2B, NODAL, IMPA1,
WBP4, ASGR1, ESR2, TMEM158, PLPPR4, TLCD3A, KIF1C, DPY19L3, ARF6, MAL, KLF2, CEP19, DOT1L, TBPL1, METAP1D, PIM1, ADA, PPP1R10, MCOLN3, RABGEF1, NATD1, C5orf63, LDLRAD1, LSMEM2, SPRY4,
CXXC1, LMBR1, MCAM, SSC5D, DPM1, OTUD6B, DENND3, CDH1, SVIL, FBXO38, ARF5, ATP5PO, RETREG3, NID1, ZNF365, NAA50, LRCH3, DIS3L2, AGAP6, EPB41L5, PFN2, POPDC1, CDKN1B, ST7L, TBX22,
QKI, ANXA5, CDCA7, RFC2, MPPED1, FAM124A, HS3ST1, CNIH2, ITPA, GFI1B, KIAA1328, PEBP1, ACSF2, TMEM38A, MARVELD1, FAM131C, STMN3, CLCF1, SLC33A2, COX6B1, POPDC3, HLF, MRPL47, TTC31, RELL2,
C3orf70, IGHMBP2, EPHX2, ABHD12, BDH2, ZEB2, ZNF416, MYBL1, DENND2A, BRD3OS, NAGS, EPS8, FBXO24, PRELID1, HIP1, MAPK1IP1L, ZSWIM4, MPPE1, MAJIN, GALR1, POLR2H, TRIM47, MLLT6, RBM34, AGXT2,
PANK4, ACAD11, RBM10, CYP2R1, ZFAND2B, MIEF2, PLK4, GPC4, MRPL27, SERPINB2, DEGS1, C1orf52, DHRS7, IDH3B, KRT8, NPHS1, EIF1B, SLC26A11, PDYN, LUZP1, CSDC2, POLR2J, C1orf53, CCDC85B, CENPE,
FOXD1, TRIM56, MBOAT2, LRP11, OTUB1, DHX16, FZR1, SLC17A8, SMYD2, PLEKHA8, ADM2, ATP2B1, ZNF443, CGB7, MYSM1, CNIH3, KEL, NKX3-1, SLC22A23, CPT2, MTNAP1, HDAC11, RDH5, ZNF639, MBNL1,
HOMER3, DCAF17, HOXB4, MOB1A, IL10, HOXA7, RPP25L, SC5D, SFRP1, APBA3, CLDN4, RREB1, STC1, UBXN6, ZNF528, CLDN23, GNL2, FXYD3, RHEBL1, VSIG10L2, DLX4, TMEM70, KLF13, ASIC2, GNG3,
ZNF3, TIA1, SYNPO, SPX, ZNF274, SF3A3, RAB4B, ARL5B, STIMATE-MUSTN1, MAPK4, EIF2B1, PDGFRL, MPDU1, RNH1, C14orf132, NKAIN1, S100A5, CREBBP, GABRR1, LITAF, MARF1, KDELR1, ZNF7, TBC1D9B, CATSPERQ,
SHF, UBE2F, NARF, ECT2, NTPCR, FAXC, C12orf57, TBX1, ILKAP, IFT81, PDPK1, GPR157, ANAPC2, P4HB, RGL2, PRMT6, RUSF1, HHATL, PKN3, SGO2, CCDC120, HLA-DPB1, PIERCE2, BLOC1S6, ANKHD1-EIF4EBP3,
PAXX, FOXD3, REPS1, H6PD, CRY1, UCHL3, IDI1, ZNF567, RPIA, FADS1, FXYD7, CTNS, ATP5F1B, PAAF1, CHRNA5, CEP128, DHX33, ZC3H11A, ZNF25, TRIM13, P4HTM, PAIP2, TMEM60, H3C1, PNPLA8,
ADAM30, ADAM12, MEST, WSB1, RPS25, EFNA2, SNAPC2, PHF23, MITF, RNF125, C1D, CALML6, PXT1, TRIM72, SNAP47, TRIM5, ATP6V0A1, STX16, MYO18B, KRAS, CFAP73, LAMTOR5, CACNG4, ID4, VRK1,
KIF23, ZNF16, APP, CCDC47, SDCBP2, AHRR, ELSPBP1, SIRT6, TERT, CSNK2A2, ZBTB12, CEBPZOS, POMC, FMOD, IDH1, IFI27L2, TCF7L2, BIK, NUP205, SLC10A3, CAMK2N2, CLDN7, EPHA2, GSK3A, SEC31A,
APBA1, MLLT10, MPV17L2, MFAP3, ZC3H12A, ZNF665, BPNT2, OLIG3, PIBF1, DYNC2I2, GLB1L2, XKR6, PSPH, KCNE4, SLC5A6, RNF185, HR, SCYGR10, SETD6, MON2, TEPSIN, POU6F2, PTOV1, L3MBTL1, PYGO2,
SLC9A6, KRTAP9-8, ORMDL3, MLH1, CIMAP2, SCAMP2, SLC34A1, CXCR4, CDNF, CLPB, RSL1D1, RIF1, GCNT2, MPHOSPH6, LGALS4, CCDC186, PHF24, C20orf203, PPP4C, CYTH3, CCDC22, CAVIN2, CDK14, PPP1R7, ARHGEF17,
ANKHD1, NCBP1, XRN2, PABIR3, IER5L, CHPT1, SMARCC2, MYCBPAP, IRF8, PPM1E, STIMATE, ZBTB24, STAT6, SCAI, DNMT3B, CARD11, CRAT, TRAF2, EARS2, FLI1, IFT57, LDHC, GABRA1, ZC3H18, OTOP2,
XAF1, RAB1B, CAMK4, TSPAN32, TMF1, CD4, NDUFS7, TNFSF11, CIMAP1B, ENTREP1, HDLBP, MYG1, RSF1, MTMR11, TAFA5, DORIP1, TGFBR1, ARHGEF33, MED23, ABCG1, SPHK2, SGF29, SCYL3, FBXL18, SMARCA2,
MACROD2, CD8B, CRMP1, SCAP, NTN3, PLXNB3, MTF2, ANO2, MYL6, AIMP2, RIPK4, PNISR, CHRNA7, SLC2A4RG, SAXO1, CNKSR2, ZDHHC19, ADAT1, STIP1, LAMA1, EMC8, MYOM3, SLC29A4, SCRN1, RPL27,
ARRDC3, ARVCF, CYFIP1, COX14, KRT18, ENTPD8, GATAD2B, MAGEA1, APOL3, FXR1, IFIH1, MAPT, IRX4, SENP7, TNPO1, SMAD2, GRIN2B, FASTKD1, STIM1, ZNF333, SPG7, G3BP2, SRGAP2, SOX15, RPL5,
SLC16A1, DPAGT1, ADTRP, ADPGK, PRDX1, EPB41L3, SECTM1, GABARAP, BPIFB1, FCRLB, CDHR2, ENPP4, RPL17, NCAPD3, AREG, SENP1, SUCO, SEMA6A, CREBRF, IARS1, PTRH2, TP53I13, APEX2, ZNF511-PRAP1, ZNF407,
SESN1, MNAT1, TMEM176B, ZNF774, TUSC1, OSTF1, TSPAN9, SLC35F3, SMAD1, ZNF730, RALYL, LTV1, PKNOX2, MAS1L, TNK2, FAM20B, CSF2RB, KAT14, PRPH2, LSMEM1, PARM1, PM20D2, CCNYL1, ZKSCAN2, DEFB128,
PTGDS, FAM149A, DNAJC16, RBM27, DPP3, CBL, POT1, TRIM11, JUP, ZNF267, HADHA, PKD2L1, SLC2A3, SLC25A22, CEP55, ILDR2, RERG, DAZAP2, HIVEP3, ATP4A, FYCO1, RNLS, CERS4, HSF4, GIPC3,
NCOA1, ABAT, IRAK3, MCHR1, FAM184B, POLR2B, EGFLAM, SNRPC, PSMB4, CHRNB1, AASDHPPT, DNAH10, TRPM8, IFI16, EXO5, CACNA2D4, GINS4, PPFIA2, DNAH2, VAT1, RIPK1, IL22RA1, C19orf47, JPT2, CNGB3
